Gene list: bis(4-hydroxycinnamoyl)methane
Species: Homo sapiens
Database: Harmonizome dataset CTD Gene-Chemical Interactions
Link: http://ctdbase.org/detail.go?type=chem&acc=C034786
Set type: chemical
Association: gene-chemical associations by manual literature curation
Measurement: association by literature curation

Genes (23):
- TNF (tumor necrosis factor)
- PPARG (peroxisome proliferator activated receptor gamma)
- PLAU (plasminogen activator, urokinase)
- PTGS2 (prostaglandin-endoperoxide synthase 2)
- NFKBIA (NFKB inhibitor alpha)
- MMP14 (matrix metallopeptidase 14)
- APP (amyloid beta precursor protein)
- KEAP1 (kelch like ECH associated protein 1)
- ABCC2 (ATP binding cassette subfamily C member 2)
- MMP9 (matrix metallopeptidase 9)
- MAPK3 (mitogen-activated protein kinase 3)
- HMOX1 (heme oxygenase 1)
- MAPK1 (mitogen-activated protein kinase 1)
- MMP2 (matrix metallopeptidase 2)
- ABCC1 (ATP binding cassette subfamily C member 1 (ABCC1 blood group))
- NOS2 (nitric oxide synthase 2)
- GCLM (glutamate-cysteine ligase modifier subunit)
- AKT1 (AKT serine/threonine kinase 1)
- TIMP2 (TIMP metallopeptidase inhibitor 2)
- PRKCD (protein kinase C delta)
- NFE2L2 (NFE2 like bZIP transcription factor 2)
- NQO1 (NAD(P)H quinone dehydrogenase 1)
- WT1 (WT1 transcription factor)
